Regulator: CBFB (core-binding factor subunit beta)
Organism: Homo sapiens
Source: RegNetwork

Targets (7):
- CBFA2T2 (CBFA2/RUNX1 partner transcriptional co-repressor 2)
- CBFB (core-binding factor subunit beta)
- CHGB (chromogranin B)
- GATA1 (GATA binding protein 1)
- RUNX1 (RUNX family transcription factor 1)
- RUNX2 (RUNX family transcription factor 2)
- RUNX3 (RUNX family transcription factor 3)
